# Human rhinovirus B27 3D

Organism: Homo sapiens
Source: Enrichr library Virus-Host PPI P-HIPSTer 2020
Set type: human proteins that interact, or are predicted to interact, with a virus or viral protein
Resource: http://phipster.org/

Genes (30):
ACTN4 ALB APP ATM BAG3 BRCA1 CAND1 CD8A CDK2 CUL1 CUL3 EGFR ESR1 EZR GRB2 HBM HSPA4 KDM1A MSN NPM1 PLS3 POU2F1 RAD23B SKP1 STAT3
SUMO2 TAP2 TP53 UBC YWHAQ
